microprocessor complex
Macaca mulatta, Gene Ontology annotations

A protein complex that binds to heme and to pri-miRNAs, and is required for the formation of a pre-microRNA (pre-miRNA), the initial step of microRNA (miRNA) biogenesis. The complex is composed of the double-stranded-RNA-specific RNase Drosha (also called RNASEN) and the RNA-binding protein DGCR8 (heme-free or heme-bound forms). Within the complex, DGCR8 function as a molecular anchor necessary for the recognition of pri-miRNA at dsRNA-ssRNA junction and directs RNASEN/Drosha to cleave the 3' and 5' strands of a stem-loop to release hairpin-shaped pre-miRNAs.

Identifier: GO:0070877
Parent terms: is a nuclear protein-containing complex; is a ribonuclease III complex
Aspect: cellular component
Evidence codes: IBA biological aspect of ancestor; IEA electronic annotation

Genes annotated directly (2):
- DGCR8 (DGCR8 microprocessor complex subunit): part of, IEA; IBA
- DROSHA (drosha ribonuclease III): part of, IEA; IBA
